16203778-Table2
Homo sapiens, Harmonizome dataset GeneSigDB Published Gene Signatures

Study: PMID:16203778
Link: http://genesigdb.org/genesigdb/signaturedetail.jsp?signatureId=16203778-Table2
Set type: PubMedID
Association: gene-PubMedID associations by PubMedID of publication reporting gene signature
Measurement: association by data aggregation

Genes (32):
- ABCF2 (ATP binding cassette subfamily F member 2)
- AKR1C4 (aldo-keto reductase family 1 member C4)
- ART3 (ADP-ribosyltransferase 3 (inactive))
- ATP1B3 (ATPase Na+/K+ transporting subunit beta 3)
- CPM (carboxypeptidase M)
- CYP7B1 (cytochrome P450 family 7 subfamily B member 1)
- FGA (fibrinogen alpha chain)
- FOXA1 (forkhead box A1)
- GPC3 (glypican 3)
- GREB1 (growth regulating estrogen receptor binding 1)
- HEXA (hexosaminidase subunit alpha)
- HILPDA (hypoxia inducible lipid droplet associated)
- IDE (insulin degrading enzyme)
- IGF1R (insulin like growth factor 1 receptor)
- IL15RA (interleukin 15 receptor subunit alpha)
- KIF5A (kinesin family member 5A)
- KLK6 (kallikrein related peptidase 6)
- LIG3 (DNA ligase 3)
- LIMS1 (LIM zinc finger domain containing 1)
- LZTR1 (leucine zipper like post translational regulator 1)
- MBD1 (methyl-CpG binding domain protein 1)
- MCC (MCC regulator of Wnt signaling pathway)
- MIA2 (MIA SH3 domain ER export factor 2)
- NIPSNAP3A (nipsnap homolog 3A)
- NRGN (neurogranin)
- PNOC (prepronociceptin)
- PODXL (podocalyxin like)
- RBP4 (retinol binding protein 4)
- SPTBN1 (spectrin beta, non-erythrocytic 1)
- SYF2 (SYF2 pre-mRNA splicing factor)
- TCF21 (transcription factor 21)
- ZNF207 (zinc finger protein 207)
